GO term: cellular response to corticotropin-releasing hormone stimulus
Species: Mus musculus
Database: Gene Ontology annotations
Description: Any process that results in a change in state or activity of a cell (in terms of movement, secretion, enzyme production, gene expression, etc.) as a result of a corticotropin-releasing hormone stimulus. Corticotropin-releasing hormone is a peptide hormone involved in the stress response.
Identifier: GO:0071376
Synonyms: cellular response to corticoliberin stimulus; cellular response to corticotropin-releasing factor stimulus; cellular response to CRF stimulus; cellular response to CRH stimulus
Parent terms: is a response to corticotropin-releasing hormone; is a cellular response to peptide hormone stimulus
Aspect: biological process
Evidence codes: IBA biological aspect of ancestor; IDA direct assay; IEA electronic annotation; IMP mutant phenotype

Genes annotated directly (5):
- Crhr1 (corticotropin releasing hormone receptor 1): involved in, IMP PMID:9655498; IEA
- Crhr2 (corticotropin releasing hormone receptor 2): involved in, IEA
- Nr4a1 (nuclear receptor subfamily 4, group A, member 1): involved in, IDA PMID:10523643; IBA; IEA
- Nr4a2 (nuclear receptor subfamily 4, group A, member 2): involved in, IDA PMID:10523643; IBA; IEA
- Nr4a3 (nuclear receptor subfamily 4, group A, member 3): involved in, IDA PMID:10523643; IBA; IEA
